microRNA set: proton transmembrane transporter activity
Species: Homo sapiens
Database: miEAA, miRPathDB GO Molecular function mature

microRNAs (4):
hsa-miR-1199-3p, hsa-miR-3146, hsa-miR-5091, hsa-miR-6740-3p
